Organism: Mus musculus
Source: miEAA, GO Annotations indirect mature

microRNAs (28):
mmu-miR-105, mmu-miR-1192, mmu-miR-129-5p, mmu-miR-1894-5p, mmu-miR-1896, mmu-miR-1938, mmu-miR-1960, mmu-miR-207, mmu-miR-291a-3p, mmu-miR-294-3p, mmu-miR-295-3p, mmu-miR-29a-3p, mmu-miR-302a-3p, mmu-miR-302b-3p, mmu-miR-302d-3p, mmu-miR-3082-5p, mmu-miR-3105-5p, mmu-miR-3110-5p, mmu-miR-343, mmu-miR-3473c, mmu-miR-3473d, mmu-miR-467b-5p, mmu-miR-495-3p, mmu-miR-5125, mmu-miR-546,
mmu-miR-665-3p, mmu-miR-674-5p, mmu-miR-712-5p

microRNA set: phospholipase A1 activity (GO:0008970)
